Organism: Homo sapiens
Source: ChEA3 tissue library, fibroblast
Content: genes co-expressed with the factor in samples of this tissue

Co-expressed genes (300):
SGSM1, FCAR, FFAR4, TRIM58, CYP4F8, ATP1A4, TRIM73, CEACAM1, LY9, CYP2B7P, RP11-124D2.7, NIM1K, LILRB1, ZC3H12D, SIGLEC11, CCL22, NLRP12, DNAAF1, POLN, PTCHD1, IKZF3, LRRC74B, ABHD1, MSANTD1, PPP5D1P,
VWA5B1, CEACAM22P, MTFMT, MCF2L2, TTC16, DHODH, PMCHL1, TAF1L, ATP6V0D2, GFI1B, OR13I1P, SFXN2, TMEM105, SEC14L6, RP11-1016B18.1, KLHL6, TERB1, CDH17, CD84, CSTL1, SIGLEC8, RP11-231P20.2, HAMP, CTD-2521M24.4, ST18,
SLC15A1, ZNF843, DNAH3, CFAP97D1, SPATA6L, UNC13C, STMND1, SOX7, SEC14L4, RPS20P22, CTRC, CYP1A2, ZNF674, AC156455.2, TASL, TMEM145, SMIM31, RP11-307A17.2, AC110926.4, SIDT1, KCNE3, TLCD3B, WNT9B, CTB-134H23.3, RSPH10B2,
CLEC7A, RSPH10B, MDS2, PTPN7, RASSF6, ZNF620, FCRL2, PIGR, CA6, PRRG4, ZNF169, CACNG8, TSLIG3C, LRG1, NYAP2, SYT5, PCDHA9, DLEU1, GALR1, CD300LG, SLC47A1, RNF125, STAP2, ETFBKMT, NOS2P3,
TCF23, FNBP1P1, AMD1P4, C2orf81, ACP7, YWHAQP5, MTCO1P15, PRSS40A, CYP27C1, GP2, FAM227A, KIR3DX1, SDS, DUOX1, GGT6, ACER1, TBX6, LRMDA, RP11-270M14.1, PDE6B, FUT6, C1orf167, ZDHHC8BP, RP11-791G16.2, TNFRSF1B,
MEFV, VAV1, CCDC27, RP11-551L14.4, CATSPERB, TTYH1, TBC1D27P, FAM221A, AL353898.1, PYGM, RP11-44F14.1, CHST6, RCSD1, SLC13A5, IGSF6, CTC-281F24.3, TRPV3, MYO1F, PSPN, RP11-113C12.2, CATSPERG, WDR93, TRPM8, MRPS17P1, SLC52A1,
TNFSF14, BEAN1, NIBAN3, MACROD2, IYD, DGKB, RP1L1, FUT1, AGXT, SFTPB, SLC34A2, RIMS2, C6orf163, STAG3L3, SACK1F, CYP4F3, SLC60A1, DPY19L1P1, CTB-167G5.6, ANKRD45, ZNF793, SLC26A8, SLC19A3, RP11-515E23.1, PCDHGA8,
CCDC200, FAM9B, KCNG4, CHST12, RP11-1348G14.1, LRRC37A9P, SPACA9, PDE6A, TNFRSF9, SLC2A5, NLRC3, PRR19, ARL11, RP11-583F2.1, ZNF556, CR1, SPN, RP11-266L9.1, CTCFL, INGX, SULT2A1, LILRA6, CCDC158, RP11-809N15.3, TFR2,
SCML4, CTD-2547L16.3, CYP17A1, AC074019.2, CFAP221, SCIMP, ZNF37A, LDHAL6CP, SLC36A2, ZNF829, CTB-159G17.3, NR1I3, AL354828.2, RASGRP4, HERC2P5, CABP4, OTUD6A, C5AR1, RNF212, ZNF233, TAS2R4, UBE2Q2P2, RP11-74M13.4, SLIRP-OT1, SPACA6,
AL354828.1, HYAL4, ZNF716, FRRS1L, APOC1P1, CRYZL1, RASL10B, MYLK3, HERC2P8, DUSP19, MPIG6B, ZNF665, HLA-DQB1, AC016712.1, ASB18, SYNE4, FLT3LG, PLEKHD1, IGHVII-20-3, SCN11A, NEIL1, CYP4B1, AC111200.2, DFFB, RP11-111M22.2,
SLC47A2, DMC1, TRPM6, CEP19, ZNF396, FBXW10, CA5A, LSM12, SYTL1, CTD-3105H18.18, ACACB, GDPD1, RPL36AP15, PNPLA1, CTD-2651B20.5, HPSE, WDR97, ZNF713, CFAP107, RP1-217P22.2, DMBT1L1, TMPRSS2, MAP1LC3C, KRT42P, TMEM213,
PLA2G4C, SLC14A2, LRRC37A5P, TMEM266, LILRA2, RENBP, IARS2P1, TRAPPC2, AK9, CCL28, DIRAS2, MATK, BPHL, ZNF321P, WBP2NL, AL645728.1, CD209, NFAM1, ALDH1L1, HTR1D, NWD1, TMPRSS11BNL, SNX29P2, MIOX, MKRN9P

Transcription factor: ZIM3 (zinc finger imprinted 3)
